# transposable element silencing by piRNA-mediated heterochromatin formation

Organism: Rattus norvegicus
Source: Gene Ontology annotations
Aspect: biological process
Evidence codes: IEA electronic annotation; ISO sequence orthology; ISS sequence or structural similarity

A transposable element silencing mechanism in which a Piwi-associated RNA (piRNA) triggers heterochromatin assembly. Heterochromatin is a chromatin conformation that is refractory to transcription.

Genes annotated directly (6):
- Ddx4 (DEAD-box helicase 4): acts upstream of positive effect, ISS; ISO
- Dnmt3c: involved in, IEA
- Piwil1 (piwi-like RNA-mediated gene silencing 1): involved in, IEA; ISO
- Piwil2 (piwi-like RNA-mediated gene silencing 2): acts upstream of positive effect, ISO
- Spocd1 (SPOC domain containing 1): involved in, ISO
- Tdrd9 (tudor domain containing 9): involved in, ISS; IEA; ISO

Identifier: GO:0141006
Parent terms: is a piRNA-mediated heterochromatin formation; is a transposable element silencing by heterochromatin formation
